GO term: regulation of neuronal action potential
Species: Xenopus tropicalis
Database: Gene Ontology annotations
Description: Any process that modulates the frequency, rate or extent of action potential creation, propagation or termination in a neuron. This typically occurs via modulation of the activity or expression of voltage-gated ion channels.
Identifier: GO:0098908
Parent terms: is a regulation of transmission of nerve impulse; is a regulation of action potential
Regulates: regulates neuronal action potential
Aspect: biological process
Evidence codes: ISS sequence or structural similarity

Genes annotated directly (1):
- fmr1 (fragile X messenger ribonucleoprotein 1): acts upstream of or within, ISS
